# scleritis

Organism: Danio rerio
Source: Alliance of Genome Resources disease annotations
Evidence codes: IEA electronic annotation

Refers to any inflammation of the sclera including episcleritis, a benign condition affecting only the episclera, which is generally short-lived and easily treated. Classic scleritis, on the other hand, affects deeper tissue and is characterized by higher rates of visual acuity loss and even mortality, particularly in necrotizing form. Its characteristic symptom is severe and general head pain. Scleritis has also been associated with systemic collagen disease. Etiology is unknown but is thought to involve a local immune response. Treatment is difficult and includes administration of anti-inflammatory and immunosuppressive agents such as corticosteroids. Inflammation of the sclera may also be secondary to inflammation of adjacent tissues, such as the conjunctiva.

Associated genes (2):
- tnfa (tumor necrosis factor a (TNF superfamily, member 2)): implicated via orthology, IEA based on TNF (Hsa)
- tnfb (tumor necrosis factor b (TNF superfamily, member 2)): implicated via orthology, IEA based on TNF (Hsa)

Identifier: DOID:13452
Synonyms: episcleritis; necrotizing scleritis
Parent terms: is a scleral disease
